Disease: neurodevelopmental disorder with white matter abnormalities and gait disturbance
Species: Rattus norvegicus
Database: Alliance of Genome Resources disease annotations
Description: An autosomal recessive intellectual developmental disorder characterized by macrocephaly, global developmental delay, impaired intellectual development, seizures, behavioral abnormalities, hypotonia, and gait disturbance that has material basis in homozygous or compound heterozygous mutation in the FAM177A1 gene on chromosome 14q13.
Identifier: DOID:0070820
Synonyms: NEDWMG
Parent terms: is a autosomal recessive intellectual developmental disorder; is a Neurologic Gait Disorders; is a Nervous System Malformations
Evidence codes: IEA electronic annotation

Associated genes (1):
- Fam177a1 (family with sequence similarity 177, member A1): implicated via orthology, IEA based on FAM177A1 (Hsa)
